# heme biosynthetic process

Organism: Candida tropicalis MYA-3404
Source: Gene Ontology annotations
Aspect: biological process
Evidence codes: IEA electronic annotation

The chemical reactions and pathways resulting in the formation of heme, any compound of iron complexed in a porphyrin (tetrapyrrole) ring, from less complex precursors.

Genes annotated directly: acts upstream of or within, IEA (4):
CTRG_05324, HEM1, HEM15, HEM3

Further genes annotated to more specific terms (3):
COX15, MET1, MET8

Identifier: GO:0006783
Synonyms: haem biosynthesis; haem biosynthetic process; heme anabolism; heme biosynthesis; heme formation; heme synthesis
Parent terms: is a porphyrin-containing compound biosynthetic process; is a heme metabolic process; is a pigment biosynthetic process
Child terms with annotated genes: heme A biosynthetic process (1); siroheme biosynthetic process (2); heme O biosynthetic process (1)
